Organism: Candida tropicalis MYA-3404
Source: Gene Ontology annotations
Aspect: biological process
Evidence codes: IEA electronic annotation

Genes annotated directly (1):
- PFY1 (profilin): acts upstream of or within, IEA

Further genes annotated to more specific terms (1):
- ARC19 (Arc19p)

GO term: actin polymerization or depolymerization
Assembly or disassembly of actin filaments by the addition or removal of actin monomers from a filament.
Identifier: GO:0008154
Parent terms: is a actin filament organization
Child terms with annotated genes: actin filament polymerization (1)
